# abnormal bone marrow cell number

Organism: Mus musculus (genes given as human orthologs)
Source: Harmonizome dataset MPO Gene-Phenotype Associations
Set type: phenotype
Association: gene-phenotype associations from phenotyping studies of knockout mice
Measurement: association by various assays depending on phenotype

increased or decreased number of cells that make up the core cavities of bones when compared to controls (Mammalian Phenotype Ontology, MP_0000172)

Genes (127):
ABCC10 ABL1 ADAR ALOX15 AR ARHGAP1 ARID5B ASXL1 ATF4 ATR BCL6 BNIP3L BRCA2 BTK BUB1B CACNA1A CCND3 CCNE1 CD151 CD47 CDKN2C CEBPA CEBPB CEBPE CNN2
COMMD3-BMI1 CREBBP CSF1 CSF3R CXCL12 CXCR4 DCC DIAPH1 DKC1 DST EBF1 EGR1 ELAVL1 ESR1 ESR2 ESRRA FANCC FES FLT3 FLT3LG GAB2 GATA1 GJA1 GNRH1 HAX1
HIP1 HOXA9 HOXB4 HTR3A ID1 IFNGR1 IKZF1 IL2 IL31RA IL7 IL7R INPP5D IRF8 ITGB2 JAK2 JAM2 KAT6A KIT LCN2 LIG1 LIG4 MDM2 MEIS1 MPZL3 MYB
MYC NCOR2 NDFIP1 NFKBIA NLK NPM1 PBX1 PCLAF PFDN1 PGM3 PICALM PRF1 PRKDC PTCH2 PTPN2 RAD50 RAG2 RASA3 RASSF2 RBL1 REL RELB RHBDF1 RNF8 RPL27A
RUNX2 SAMD9L SERPINI2 SH2B3 SHARPIN SIPA1 SIRT6 SLC37A4 SLC4A1 SMAP1 SOCS1 SOD2 SPI1 SPP1 SPTA1 SYK TAL1 TET2 TIMP1 TNFRSF11A TOMM5 TP53 TRAT1 UROS USP1
ZFP36L2 ZFPM1

Link: http://www.informatics.jax.org/searches/Phat.cgi?id=MP:0000172
